Set: PMC3470785-NIHMS377161-supplement-12.pdf-669-ZNF598 ZNF598
Species: Homo sapiens
Database: Enrichr library Rummagene transcription factors
Study: PMC3470785
Set type: gene sets mined from supplementary tables of open-access papers
Resource: https://rummagene.com/

Genes (19):
AGBL3 CCDC150 CNTNAP4 DCLK3 FBXL16 FBXL20 KCNS2 MUC17 NOXA1 PCCA PCMTD1 SCARB1 SHROOM4 SKIL SLC5A9 SRSF3 SYNRG WIPF3 ZFYVE28
